# TSSK4

Organism: Homo sapiens
Source: Harmonizome dataset PhosphoSitePlus Substrates of Kinases
Set type: kinase
Association: substrate-kinase associations from low-throughput or high-throughput phosphoproteomics data
Measurement: association by data aggregation

testis-specific serine kinase 4. This gene encodes a member of the testis-specific serine/threonine kinase family. The encoded protein is thought to be involved in spermatogenesis via stimulation of the CREB/CRE responsive pathway through phosphorylation of the cAMP responsive element binding protein transcription factor. Alternative splicing results in multiple transcript variants.[provided by RefSeq, May 2010] (NCBI Entrez Gene Database, 283629)

Genes (2):
- CREB1 (cAMP responsive element binding protein 1)
- TSSK4 (testis specific serine kinase 4)

Link: http://www.ncbi.nlm.nih.gov/gene/283629
